Organism: Rattus norvegicus
Source: Alliance of Genome Resources disease annotations
Evidence codes: IEA electronic annotation

Associated genes (1):
- Nefh (neurofilament heavy chain): marker via orthology, IEA based on NEFH (Hsa)

Disease: autoimmune optic neuritis
An autoimmune disease of peripheral nervous system that is located in the neuron projection bundle connecting eye with brain.
Identifier: DOID:0040089
Parent terms: is a autoimmune disease of peripheral nervous system; is a optic neuritis
